GO term: cyclic-GMP-AMP transmembrane transporter activity
Species: Canis lupus familiaris
Database: Gene Ontology annotations
Description: Enables the transfer of cyclic-GMP-AMP from one side of a membrane to the other.
Identifier: GO:0140360
Parent terms: is a adenine nucleotide transmembrane transporter activity; is a guanine nucleotide transmembrane transporter activity; is a purine ribonucleotide transmembrane transporter activity
Aspect: molecular function
Evidence codes: IEA electronic annotation; ISS sequence or structural similarity

Genes annotated directly (2):
- LRRC8A (leucine rich repeat containing 8 VRAC subunit A): enables, IEA
- SLC46A2 (solute carrier family 46 member 2): enables, ISS; IEA
